Organism: Escherichia coli K-12
Source: Gene Ontology annotations
Aspect: molecular function
Evidence codes: IBA biological aspect of ancestor; IDA direct assay; IEA electronic annotation; IMP mutant phenotype

Genes annotated directly (1):
- miaB (isopentenyl-adenosine A37 tRNA methylthiolase): enables, IMP PMID:10572129; IDA PMID:11882645; IEA; IBA

GO term: tRNA-2-methylthio-N(6)-dimethylallyladenosine(37) synthase activity
Catalysis of the reaction: N(6)-dimethylallyladenosine(37) in tRNA + [sulfur carrier]-SH + AH2 + 2 S-adenosyl-L-methionine = 2-methylsulfanyl-N(6)-dimethylallyladenosine(37) in tRNA + [sulfur carrier]-H + 5'-deoxyadenosine + L-methionine + A + S-adenosyl-L-homocysteine + 2 H+.
Identifier: GO:0035597
Synonyms: i6A methylthiotransferase activity; N6-isopentenyladenosine methylthiotransferase activity; tRNA-2-methylthio-N(6)-dimethylallyladenosine synthase activity
Parent terms: is a methylthiotransferase activity; is a catalytic activity, acting on a tRNA
